# Group 1 innate lymphoid cell, Lung

Organism: Mus musculus
Source: CellMarker 2.0
Tissue: Lung
Condition: normal

Marker genes (2):
- Klrb1c (killer cell lectin-like receptor subfamily B member 1C): reported as NK1.1; experiment (PMID 30682454)
- Ncr1 (natural cytotoxicity triggering receptor 1): reported as NKp46; experiment (PMID 30682454)

Cell Ontology: CL:0001067
Papers: Induction of human regulatory innate lymphoid cells from group 2 innate lymphoid cells by retinoic acid. The Journal of allergy and clinical immunology 2019 (PMID 30682454)
